Organism: Homo sapiens
Source: DSigDB
Evidence: kinase inhibitor profiling, RBC panel

Targets (1):
- MAPK14 (mitogen-activated protein kinase 14): 5.23% of control activity at 0.5uM

Compound: VX-702
